Organism: Pseudomonas aeruginosa PAO1
Source: Gene Ontology annotations
Aspect: biological process
Evidence codes: IBA biological aspect of ancestor

Genes annotated directly (2):
- PA2794: involved in, IBA
- PA2151 (alpha-1,4-glucan:maltose-1-phosphate maltosyltransferase): involved in, IBA

Further genes annotated to more specific terms (2):
PA2163, treA

GO term: oligosaccharide catabolic process
The chemical reactions and pathways resulting in the breakdown of oligosaccharides, molecules with between two and (about) 20 monosaccharide residues connected by glycosidic linkages.
Identifier: GO:0009313
Synonyms: oligosaccharide breakdown; oligosaccharide catabolism; oligosaccharide degradation
Parent terms: is a oligosaccharide metabolic process; is a carbohydrate catabolic process
Child terms with annotated genes: disaccharide catabolic process (2)
